Organism: Homo sapiens
Source: Harmonizome dataset CM4AI U2OS Cell Map Protein Localization Assemblies
Set type: biological term
Association: protein-biological term associations from integrated AP-MS interactions and IF imaging
Measurement: association by data aggregation

Genes (55):
TIMM13, TIAM2, PAGE1, DMXL1, JAZF1, PDZD8, CILK1, SYTL3, BTBD10, CCDC127, OGDHL, EEF1B2, TCOF1, NECTIN2, CTTNBP2NL, POLR1A, RPL23A, TMEM177, AKR1C1, SUCO, POLR1G, CRAT, OTUD5, NEDD1, PIGU,
DKC1, POLR2F, KXD1, PSPC1, HERC4, CAB39, KIF1B, BIRC2, CSNK1D, VGLL4, GFPT1, BEND7, UBTF, LRRC47, BCAM, TRAF4, HECW1, CAMK4, POLR1E, APEX2, FAM111A, INO80C, ZNF174, ATOSB, RBMS2,
ESRRA, TNFRSF9, SMARCA5, TSEN15, MUS81

Gene set: Nucleoli fibrillar center
